# Abnormality of female external genitalia

Organism: Homo sapiens
Source: Enrichr library DisGeNET
Set type: genes associated with a disease
Resource: https://www.disgenet.org

Genes (9):
CXCR4, DHH, LIG4, NSUN2, PCNT, PDE4D, PRKAR1A, SRY, TWIST2
